Gene set: MOCS2
Species: Homo sapiens
Database: Harmonizome dataset Pathway Commons Protein-Protein Interactions
Description: molybdenum cofactor synthesis 2. Eukaryotic molybdoenzymes use a unique molybdenum cofactor (MoCo) consisting of a pterin, termed molybdopterin, and the catalytically active metal molybdenum. MoCo is synthesized from precursor Z by the heterodimeric enzyme molybdopterin synthase. The large and small subunits of molybdopterin synthase are both encoded from this gene by overlapping open reading frames. The proteins were initially thought to be encoded from a bicistronic transcript. They are now thought to be encoded from monocistronic transcripts. Alternatively spliced transcripts have been found for this locus that encode the large and small subunits. [provided by RefSeq, Jul 2008] (NCBI Entrez Gene Database, 4338)
Link: http://www.ncbi.nlm.nih.gov/gene/4338
Set type: interacting protein
Association: protein-protein associations from low-throughput or high-throughput protein-protein interaction data
Measurement: association by data aggregation

Genes (4):
NRF1, MOCS3, ABCF3, UBC
